mu_int_L
Caenorhabditis elegans, Alliance of Genome Resources curated wild-type expression

left intestinal muscle cell, attach to intestine and body wall anterior to anus

Identifier: WBbt:0003833
Parent terms: is a intestinal muscle

Genes expressed here (118):
- adss-1 (Adenylosuccinate synthetase): (Nematoda Life Stage, in situ reporter) PMID:15338614
- aldo-1 (Fructose-bisphosphate aldolase 1): (Nematoda Life Stage, in situ reporter) PMID:15338614
- arf-1 (ADP-ribosylation factor 1-like 2): (Nematoda Life Stage, in situ reporter) PMID:15338614
- atg-16.1 (Autophagic-related protein 16.1): (Nematoda Life Stage, in situ reporter) PMID:15338614
- atgl-1 (PNPLA domain-containing protein;Patatin-like phospholipase domain-containing protein atgl-1): (Nematoda Life Stage, in situ reporter) PMID:15338614
- atp-2 (ATP synthase subunit beta, mitochondrial): (Nematoda Life Stage, in situ reporter) PMID:15338614
- btbd-10 (BTB domain-containing protein): (Nematoda Life Stage, in situ reporter) PMID:15338614
- C29H12.2 (Sugar phosphate transporter domain-containing protein): (Nematoda Life Stage, in situ reporter) PMID:15338614
- C32F10.8 (alanine transaminase): (Nematoda Life Stage, in situ reporter) PMID:15338614
- cbpl-1 (Cortactin-binding protein-2 N-terminal domain-containing protein): (Nematoda Life Stage, in situ reporter) PMID:15338614
- cct-2 (T-complex protein 1 subunit beta): (Nematoda Life Stage, in situ reporter) PMID:15338614
- cdh-4 (Cadherin-4): (Nematoda Life Stage, in situ reporter) PMID:15338614
- cnt-2 (Arf-GAP with ANK repeat and PH domain-containing protein cnt-2): (Nematoda Life Stage, in situ reporter) PMID:15338614
- copb-1 (Coatomer subunit beta): (Nematoda Life Stage, in situ reporter) PMID:15338614
- cwc-15 (Spliceosome-associated protein CWC15 homolog): (Nematoda Life Stage, in situ reporter) PMID:15338614
- D2045.9 (Glycosyltransferase 25 family member): (Nematoda Life Stage, in situ reporter) PMID:15338614
- ddx-17 (RNA helicase): (Nematoda Life Stage, in situ reporter) PMID:15338614
- dhhc-4 (DHHC-types zinc finger protein;Palmitoyltransferase;Zinc finger DHHC domain-containing protein 4): (Nematoda Life Stage, in situ reporter) PMID:15338614
- E02D9.1 (K Homology domain-containing protein): (Nematoda Life Stage, in situ reporter) PMID:15338614
- eif-2gamma (protein-synthesizing GTPase): (Nematoda Life Stage, in situ reporter) PMID:15338614
- eif-3.H (Eukaryotic translation initiation factor 3 subunit H): (Nematoda Life Stage, in situ reporter) PMID:15338614
- eif-3.L (Eukaryotic translation initiation factor 3 subunit L): (Nematoda Life Stage, in situ reporter) PMID:15338614
- elo-1 (Long chain fatty acid elongase 1): (Nematoda Life Stage, in situ reporter) PMID:15338614
- erd-2.1 (ER lumen protein-retaining receptor erd-2.1): (Nematoda Life Stage, in situ reporter) PMID:15338614
- erp-44.1 (Thioredoxin domain-containing protein): (Nematoda Life Stage, in situ reporter) PMID:15338614
- F33H2.3 (Acidic leucine-rich nuclear phosphoprotein 32-related protein 1): (Nematoda Life Stage, in situ reporter) PMID:15338614
- F38A1.8 (SRP54-type proteins GTP-binding domain-containing protein): (Nematoda Life Stage, in situ reporter) PMID:15338614
- F43B10.1 (EF-hand domain-containing protein): (Nematoda Life Stage, in situ reporter) PMID:15338614
- F52D10.2 (PID domain-containing protein): (Nematoda Life Stage, in situ reporter) PMID:15338614
- fath-1 (Fatty acid 2-hydroxylase): (Nematoda Life Stage, in situ reporter) PMID:15338614
- frm-4 (FERM domain-containing protein): (Nematoda Life Stage, in situ reporter) PMID:15338614
- fubl-1 (K Homology domain-containing protein): (Nematoda Life Stage, in situ reporter) PMID:15338614
- gpa-7 (Guanine nucleotide-binding protein alpha-7 subunit): (Nematoda Life Stage, in situ reporter) PMID:15338614
- gsnl-1 (Gelsolin-like protein 1): (Nematoda Life Stage, in situ reporter) PMID:15338614
- hrg-13 (Heme Responsive Gene): (Nematoda Life Stage, in situ reporter) PMID:15338614
- hsp-3 (Heat shock 70 kDa protein C): (Nematoda Life Stage, in situ reporter) PMID:15338614
- hsp-70 (Heat shock protein 70): (Nematoda Life Stage, in situ reporter) PMID:15338614
- idha-1 (putative isocitrate dehydrogenase): (Nematoda Life Stage, in situ reporter) PMID:15338614
- ife-4 (Eukaryotic translation initiation factor 4E-4): (Nematoda Life Stage, in situ reporter) PMID:15338614
- isp-1 (Cytochrome b-c1 complex subunit Rieske, mitochondrial): (Nematoda Life Stage, in situ reporter) PMID:15338614
- kap-1 (Kinesin-associated protein): (Nematoda Life Stage, in situ reporter) PMID:15338614
- larp-1 (La-related protein 1): (Nematoda Life Stage, in situ reporter) PMID:15338614
- let-92 (Serine/threonine-protein phosphatase 2A catalytic subunit): (Nematoda Life Stage, in situ reporter) PMID:15338614
- lgc-34 (Neurotransmitter-gated ion-channel ligand-binding domain-containing protein): (Nematoda Life Stage, in situ reporter) PMID:15338614
- lmbr-1 (LIMR family protein R05D3.2): (Nematoda Life Stage, in situ reporter) PMID:15338614
- M106.3 (Prostaglandin reductase 2): (Nematoda Life Stage, in situ reporter) PMID:15338614
- mbf-1 (HTH cro/C1-type domain-containing protein): (Nematoda Life Stage, in situ reporter) PMID:15338614
- mig-38 (Abnormal cell migration protein 38): (Nematoda Life Stage, in situ reporter) PMID:15338614
- mig-6 (Papilin): (Nematoda Life Stage, in situ reporter) PMID:15338614
- mls-1 (T-box transcription factor mls-1): (Nematoda Life Stage, in situ reporter) PMID:11799068
- mtch-1 (Mitochondrial carrier): (Nematoda Life Stage, in situ reporter) PMID:15338614
- nhl-1 (RING finger protein nhl-1;RING-type domain-containing protein): (Nematoda Life Stage, in situ reporter) PMID:15338614
- nid-1 (Nidogen): (Nematoda Life Stage, RNA in situ) PMID:10753123
- nra-4 (Nicotinic receptor-associated protein 4): (Nematoda Life Stage, in situ reporter) PMID:15338614
- ost-1 (Kazal-like domain-containing protein;SPARC): (Nematoda Life Stage, in situ reporter) PMID:15338614
- paa-1 (putative serine/threonine-protein phosphatase PP2A regulatory subunit): (Nematoda Life Stage, in situ reporter) PMID:15338614
- pal-1 (Homeobox protein pal-1): (Nematoda Life Stage, immunohistochemistry) PMID:11133155
- peli-1 (Protein pellino): (Nematoda Life Stage, in situ reporter) PMID:15338614
- pgph-2 (Phosphoglycolate phosphatase): (Nematoda Life Stage, in situ reporter) PMID:15338614
- pha-4 (Defective pharyngeal development protein 4): (Nematoda Life Stage, in situ reporter) PMID:18587405
- ppk-2 (1-phosphatidylinositol-5-phosphate 4-kinase): (Nematoda Life Stage, in situ reporter) PMID:15338614
- pqbp-1.1 (WW domain-containing protein): (Nematoda Life Stage, in situ reporter) PMID:15338614
- ptb-1 (RRM domain-containing protein): (Nematoda Life Stage, in situ reporter) PMID:15338614
- rab-1 (RAB family): (Nematoda Life Stage, in situ reporter) PMID:15338614
- rab-6.2 (Ras-related protein rab-6.2): (Nematoda Life Stage, in situ reporter) PMID:15338614
- rbm-26 (C3H1-type domain-containing protein;RRM domain-containing protein): (Nematoda Life Stage, in situ reporter) PMID:15338614
- repo-1 (Splicing factor 3A subunit 2): (Nematoda Life Stage, in situ reporter) PMID:15338614
- rpl-12 (Large ribosomal subunit protein uL11): (Nematoda Life Stage, in situ reporter) PMID:15338614
- rpl-34 (Large ribosomal subunit protein eL34): (Nematoda Life Stage, in situ reporter) PMID:15338614
- rpn-8 (26S proteasome non-ATPase regulatory subunit 7): (Nematoda Life Stage, in situ reporter) PMID:15338614
- rps-21 (Small ribosomal subunit protein eS21): (Nematoda Life Stage, in situ reporter) PMID:15338614
- rps-29 (Small ribosomal subunit protein uS14): (Nematoda Life Stage, in situ reporter) PMID:15338614
- rpsa-1 (Small ribosomal subunit protein uS2): (Nematoda Life Stage, in situ reporter) PMID:15338614
- rpt-3 (putative 26S proteasome regulatory subunit 6B): (Nematoda Life Stage, in situ reporter) PMID:15338614
- rpt-5 (26S protease regulatory subunit 6A): (Nematoda Life Stage, in situ reporter) PMID:15338614
- rpy-1 (43 kDa receptor-associated protein of the synapse homolog): (Nematoda Life Stage, in situ reporter) PMID:15338614
- rskn-2 (Putative ribosomal protein S6 kinase alpha-2;Ribosomal protein S6 kinase): (Nematoda Life Stage, in situ reporter) PMID:15338614
- rsp-8 (RNA-binding protein;RRM domain-containing protein): (Nematoda Life Stage, in situ reporter) PMID:15338614
- sahd-1 (Deoxynucleoside triphosphate triphosphohydrolase sahd-1): (Nematoda Life Stage, in situ reporter) PMID:15338614
- sams-3 (putative S-adenosylmethionine synthase 3): (Nematoda Life Stage, in situ reporter) PMID:15338614
- sft-4 (Surfeit locus protein 4 homolog): (Nematoda Life Stage, in situ reporter) PMID:15338614
- sftb-2 (PSP proline-rich domain-containing protein): (Nematoda Life Stage, in situ reporter) PMID:15338614
- sir-2.2 (NAD-dependent protein deacylase sir-2.2): (Nematoda Life Stage, in situ reporter) PMID:15338614
- snr-1 (Small nuclear ribonucleoprotein Sm D3): (Nematoda Life Stage, in situ reporter) PMID:15338614
- snr-5 (putative small nuclear ribonucleoprotein F): (Nematoda Life Stage, in situ reporter) PMID:15338614
- sra-2 (Serpentine receptor class alpha-2): (Nematoda Life Stage, in situ reporter) PMID:15338614
- srpa-68 (Signal recognition particle subunit SRP68): (Nematoda Life Stage, in situ reporter) PMID:15338614
- stau-1 (DRBM domain-containing protein): (Nematoda Life Stage, in situ reporter) PMID:15338614
- stn-1 (Syntrophin-1): (Nematoda Life Stage, in situ reporter) PMID:15338614
- sucg-1 (Succinate--CoA ligase): (Nematoda Life Stage, in situ reporter) PMID:15338614
- swan-2 (WD_REPEATS_REGION domain-containing protein): (Nematoda Life Stage, in situ reporter) PMID:15338614
- T10B11.6 (Transmembrane protein 53): (Nematoda Life Stage, in situ reporter) PMID:15338614
- T22D1.3 (CBS domain-containing protein;Inosine-5'-monophosphate dehydrogenase): (Nematoda Life Stage, in situ reporter) PMID:15338614
- T28C6.7 (Kinesin motor domain-containing protein): (Nematoda Life Stage, in situ reporter) PMID:15338614
- T28D6.4 (Nephrocystin 3-like N-terminal domain-containing protein): (Nematoda Life Stage, in situ reporter) PMID:15338614
- tmed-10 (GOLD domain-containing protein): (Nematoda Life Stage, in situ reporter) PMID:15338614
- tns-1 (Tensin homolog): (Nematoda Life Stage, in situ reporter) PMID:15338614
- tnt-2 (Troponin T): (Nematoda Life Stage, in situ reporter) PMID:15338614
- tre-2 (Trehalase): (Nematoda Life Stage, in situ reporter) PMID:15338614
- tsn-1 (Staphylococcal nuclease domain-containing protein 1): (Nematoda Life Stage, in situ reporter) PMID:15338614
- ttyh-1 (Protein tweety homolog 1): (Nematoda Life Stage, in situ reporter) PMID:15338614
- twf-2 (Twinfilin): (Nematoda Life Stage, in situ reporter) PMID:15338614
- unc-120 (Serum response factor homolog): (Nematoda Life Stage, in situ reporter) PMID:15338614
- unc-36 (Voltage-dependent calcium channel unc-36): (Nematoda Life Stage, in situ reporter) PMID:15338614
- unc-6 (Netrin unc-6): (Nematoda Life Stage, in situ reporter) PMID:15338614
- unc-70 (Spectrin beta chain): (Nematoda Life Stage, in situ reporter) PMID:15338614
- vdac-1 (putative voltage-dependent anion-selective channel): (Nematoda Life Stage, in situ reporter) PMID:15338614
- vps-36 (Vacuolar protein-sorting-associated protein 36): (Nematoda Life Stage, in situ reporter) PMID:15338614
- W02B3.4 (uncharacterized protein): (Nematoda Life Stage, in situ reporter) PMID:15338614
- W08F4.3 (Sigma non-opioid intracellular receptor 1): (Nematoda Life Stage, in situ reporter) PMID:15338614
- wdr-23 (DDB1- and CUL4-associated factor 11 homolog): (Nematoda Life Stage, in situ reporter) PMID:15338614
- wdr-48 (WD repeat-containing protein 48 homolog): (Nematoda Life Stage, in situ reporter) PMID:15338614
- xbx-6 (Protein lifeguard 1-like): (Nematoda Life Stage, in situ reporter) PMID:15338614
- Y41D4A.4 (Transmembrane 9 superfamily member): (Nematoda Life Stage, in situ reporter) PMID:15338614
- Y48C3A.1 (ncRNA): (Nematoda Life Stage, in situ reporter) PMID:15338614
- Y53C12B.1 (U3 small nucleolar RNA-associated protein 13 C-terminal domain-containing protein): (Nematoda Life Stage, in situ reporter) PMID:15338614
- Y71F9AL.9 (CUE domain-containing protein): (Nematoda Life Stage, in situ reporter) PMID:15338614
- zag-1 (Zinc finger E-box-binding homeobox protein zag-1): (Nematoda Life Stage, in situ reporter) PMID:15338614
